Organism: Bos taurus
Source: Gene Ontology annotations
Aspect: biological process
Evidence codes: IBA biological aspect of ancestor; IEA electronic annotation

Genes annotated directly (2):
- HPSE (heparanase): involved in, IBA; IEA
- PRCP (prolylcarboxypeptidase): involved in, IBA

Further genes annotated to more specific terms (5):
ADIPOR2 CD34 GATA2 KDR MCAM

GO term: angiogenesis involved in wound healing
Blood vessel formation when new vessels emerge from the proliferation of pre-existing blood vessels and contribute to the series of events that restore integrity to a damaged tissue, following an injury.
Identifier: GO:0060055
Parent terms: is a angiogenesis; part of wound healing
Child terms with annotated genes: vascular wound healing (6)
